Organism: Homo sapiens
Source: Harmonizome dataset HMDB Metabolites of Enzymes
Set type: metabolite
Association: protein-metabolite associations by manual literature curation
Measurement: association by literature curation

Genes (34):
APOA1 APOA4 APOA5 APOB APOC3 APOE CD36 CEL CES1 CETP CPT1A CPT1B CPT2 DGAT1 DGAT2 LIPA LIPC LIPE LIPF LIPG LPL MGLL MOGAT1 MOGAT2 MOGAT3
MTTP P4HB PLB1 PNLIP PNLIPRP1 PNLIPRP2 PNPLA3 PNPLA4 SLC27A1

Set: TG(14:0/18:3(9Z,12Z,15Z)/14:1(9Z))
Link: http://www.hmdb.ca/metabolites/HMDB42758
